Pan-Chung-Bellen syndrome
Rattus norvegicus, Rat Genome Database disease ontology annotations

A syndromic intellectual disability characterized by developmental delay, impaired intellectual development, dysmorphic features, and congenital anomalies in cardiovascular, skeletal, gastrointestinal, renal, and urogenital systems that has material basis in heterozygous mutation in the FRY-like transcription coactivator gene on chromosome 4p11.

Identifier: DOID:0061146
Synonyms: FRYL RELATED DISORDER; PCBS
Parent terms: is a autosomal dominant disease; is a syndromic intellectual disability; is a Multiple Abnormalities
Evidence codes: ISO sequence orthology

Genes annotated directly (1):
- Fryl (FRY like transcription coactivator): ISO from OMIM; ISO from ClinVar PMID:25741868
